# dolichyl pyrophosphate Man9GlcNAc2 alpha-1,3-glucosyltransferase activity

Organism: Homo sapiens
Source: Gene Ontology annotations
Aspect: molecular function
Evidence codes: IBA biological aspect of ancestor; IEA electronic annotation; IGI genetic interaction; IMP mutant phenotype

Catalysis of the addition of the first glucose residue to the lipid-linked oligosaccharide precursor for N-linked glycosylation; the transfer of glucose from dolichyl phosphate glucose (Dol-P-Glc) on to the lipid-linked oligosaccharide Man(9)GlcNAc(2)-PP-Dol.

Genes annotated directly (1):
- ALG6 (ALG6 alpha-1,3-glucosyltransferase): enables, IGI with UniProtKB:Q12001 PMID:10359825; IMP PMID:25792706; IEA; IBA

Identifier: GO:0042281
Synonyms: dolichyl-P-Glc:Man9GlcNAc2-PP-dolichyl glucosyltransferase activity
Parent terms: is a dolichyl-phosphate-glucose-glycolipid alpha-glucosyltransferase activity
